Tbx3
Mus musculus, miEAA, TransmiR Transcription factors precursor

microRNAs (20):
mmu-mir-12193, mmu-mir-151, mmu-mir-1933, mmu-mir-3084-1, mmu-mir-3099, mmu-mir-324, mmu-mir-5098, mmu-mir-5113, mmu-mir-5620, mmu-mir-5710, mmu-mir-6236, mmu-mir-664, mmu-mir-6914, mmu-mir-6948, mmu-mir-6965, mmu-mir-7035, mmu-mir-7041, mmu-mir-719, mmu-mir-744, mmu-mir-8090
